Organism: Homo sapiens
Source: GenCC gene-disease validity submissions

Genes (1):
- HUWE1 (HECT, UBA and WWE domain containing E3 ubiquitin protein ligase 1): definitive (x-linked, Ambry Genetics); definitive (x-linked, Illumina) PMID:1968668 PMID:20231446; strong (x-linked, Labcorp Genetics (formerly Invitae)) PMID:18252223 PMID:19377476; definitive (x-linked, G2P) PMID:18252223 PMID:23721686; 1 more

Disease: intellectual developmental disorder, X-linked, syndromic, Turner type
Identifier: MONDO:0010407
